Organism: Homo sapiens
Source: DSigDB
Evidence: kinase inhibitor profiling, Kinome Scan panel

Targets (158):
- AAK1: Kd 63.0 nM
- ABL1: Kd 49.0 nM; Kd 73.0 nM; Kd 66.0 nM; Kd 45.0 nM
- ACVR1: Kd 600.0 nM
- ALK: Kd 31.0 nM
- AURKB: Kd 420.0 nM
- AURKC: Kd 190.0 nM
- AXL: Kd 12.0 nM
- BLK: Kd 380.0 nM
- BMP2K: Kd 2.2 nM
- BMPR2: Kd 56.0 nM
- BTK: Kd 310.0 nM
- CAMK1G: Kd 260.0 nM
- CAMKK1: Kd 630.0 nM
- CAMKK2: Kd 920.0 nM
- CDK14: Kd 470.0 nM
- CDK16: Kd 21.0 nM
- CDK17: Kd 93.0 nM
- CDK18: Kd 510.0 nM
- CDK4: Kd 720.0 nM; Kd 160.0 nM
- CDK7: Kd 300.0 nM
- CHEK1: Kd 290.0 nM
- CLK1: Kd 8.8 nM
- CLK2: Kd 760.0 nM
- CLK4: Kd 18.0 nM
- CSF1R: Kd 48.0 nM
- CSNK1E: Kd 230.0 nM
- CSNK2A2: Kd 890.0 nM
- DCLK1: Kd 540.0 nM
- DCLK3: Kd 770.0 nM
- DDR1: Kd 12.0 nM
- DDR2: Kd 42.0 nM
- EPHA6: Kd 940.0 nM
- EPHB1: Kd 550.0 nM
- EPHB6: Kd 140.0 nM
- FER: Kd 73.0 nM
- FGFR1 (fibroblast growth factor receptor 1): Kd 92.0 nM
- FGFR2: Kd 350.0 nM
- FGFR3 (fibroblast growth factor receptor 3): Kd 93.0 nM; Kd 140.0 nM
- FGR: Kd 300.0 nM
- FLT1: Kd 63.0 nM
- FLT3: Kd 4.5 nM; Kd 0.7 nM; Kd 17.0 nM; Kd 2.6 nM
- FLT4: Kd 95.0 nM
- FYN: Kd 630.0 nM
- GRK1: Kd 1000.0 nM
- GRK4: Kd 17.0 nM
- GSK3A: Kd 430.0 nM
- GSK3B: Kd 83.0 nM
- HIPK2: Kd 790.0 nM
- HIPK3: Kd 850.0 nM
- IGF1R: Kd 62.0 nM
- IKBKE: Kd 170.0 nM
- INSR: Kd 24.0 nM
- INSRR: Kd 21.0 nM
- IRAK1: Kd 120.0 nM
- IRAK4: Kd 810.0 nM
- ITK: Kd 210.0 nM
- JAK1: Kd 4.8 nM
- JAK2: Kd 14.0 nM
- JAK3: Kd 8.2 nM
- KDR: Kd 2.9 nM
- KIT: Kd 5.7 nM; Kd 2.9 nM; Kd 29.0 nM; Kd 2.7 nM
- LATS1: Kd 420.0 nM
- LATS2: Kd 380.0 nM
- LCK: Kd 6.2 nM
- LRRK2: Kd 46.0 nM; Kd 37.0 nM
- LTK: Kd 150.0 nM
- LYN (LYN proto-oncogene, Src family tyrosine kinase): Kd 940.0 nM
- MAP2K1: Kd 10.0 nM
- MAP2K2: Kd 42.0 nM
- MAP2K5: Kd 1.8 nM
- MAP3K11: Kd 700.0 nM
- MAP3K12: Kd 140.0 nM
- MAP3K13: Kd 140.0 nM
- MAP3K19: Kd 5.2 nM
- MAP3K2: Kd 9.4 nM
- MAP3K3: Kd 34.0 nM
- MAP3K7: Kd 4.1 nM
- MAP3K9: Kd 220.0 nM
- MAP4K1: Kd 35.0 nM
- MAP4K2: Kd 290.0 nM
- MAP4K3: Kd 290.0 nM
- MAP4K4: Kd 150.0 nM
- MAP4K5: Kd 390.0 nM
- MAPK10: Kd 270.0 nM
- MAPK8: Kd 630.0 nM
- MARK3: Kd 770.0 nM
- MELK: Kd 4.9 nM
- MERTK: Kd 8.5 nM
- MET: Kd 460.0 nM; Kd 340.0 nM; Kd 200.0 nM
- MINK1: Kd 82.0 nM
- MUSK (muscle associated receptor tyrosine kinase): Kd 590.0 nM
- MYLK (myosin light chain kinase): Kd 290.0 nM
- MYLK4: Kd 440.0 nM
- NTRK1: Kd 4.5 nM
- NTRK2: Kd 19.0 nM
- NTRK3: Kd 32.0 nM
- NUAK1: Kd 160.0 nM
- NUAK2: Kd 21.0 nM
- PAK3: Kd 210.0 nM
- PDGFRA: Kd 16.0 nM
- PDGFRB: Kd 15.0 nM
- PHKG1: Kd 140.0 nM
- PHKG2: Kd 260.0 nM
- PIP4K2B: Kd 17.0 nM
- PIP5K1A: Kd 49.0 nM
- PKN1: Kd 740.0 nM
- PLK4: Kd 53.0 nM
- PRKAA1 (protein kinase AMP-activated catalytic subunit alpha 1): Kd 87.0 nM
- PRKAA2: Kd 84.0 nM
- PRKD1: Kd 990.0 nM
- PRKD2: Kd 720.0 nM
- PRKD3: Kd 640.0 nM
- PRKG1: Kd 14.0 nM
- PRP4K: Kd 8.4 nM
- PTK2: Kd 210.0 nM
- PTK2B: Kd 81.0 nM
- RET: Kd 9.6 nM; Kd 9.8 nM; Kd 31.0 nM; Kd 30.0 nM
- RIOK1: Kd 23.0 nM
- RIOK3: Kd 36.0 nM
- RIPK1: Kd 240.0 nM
- RIPK4: Kd 440.0 nM
- RPS6KA1: Kd 180.0 nM
- RPS6KA2: Kd 58.0 nM
- RPS6KA3: Kd 65.0 nM
- RPS6KA4: Kd 620.0 nM
- RPS6KA5: Kd 200.0 nM
- RPS6KA6 (ribosomal protein S6 kinase A6): Kd 230.0 nM
- RPS6KB1: Kd 190.0 nM
- SBK1: Kd 110.0 nM
- SGK3: Kd 1000.0 nM
- SIK1: Kd 670.0 nM
- SIK2: Kd 280.0 nM
- SLK (STE20 like kinase): Kd 51.0 nM
- SRC: Kd 580.0 nM
- SRPK1: Kd 37.0 nM
- SRPK2: Kd 36.0 nM
- SRPK3: Kd 12.0 nM
- STK10 (serine/threonine kinase 10): Kd 87.0 nM
- STK11: Kd 18.0 nM
- STK16: Kd 18.0 nM
- STK17A: Kd 110.0 nM
- STK17B: Kd 670.0 nM
- STK24: Kd 110.0 nM
- STK26 (serine/threonine kinase 26): Kd 49.0 nM
- STK3 (serine/threonine kinase 3): Kd 38.0 nM
- STK35: Kd 810.0 nM
- STK39: Kd 520.0 nM
- STK4: Kd 9.0 nM
- TBK1: Kd 150.0 nM
- TNIK: Kd 53.0 nM
- TNK1: Kd 210.0 nM
- TTK (TTK protein kinase): Kd 22.0 nM
- TXK: Kd 860.0 nM
- TYK2: Kd 500.0 nM; Kd 37.0 nM
- ULK1: Kd 340.0 nM
- ULK2: Kd 380.0 nM
- ULK3: Kd 60.0 nM
- YES1: Kd 80.0 nM

Compound: BIBF-1120 (derivative)
